protein transporter activity (GO:0140318)
Rattus norvegicus, miEAA, GO Annotations indirect mature

microRNAs (2):
rno-miR-320-3p, rno-miR-378a-3p
